Organism: Macaca mulatta
Source: Gene Ontology annotations
Aspect: molecular function
Evidence codes: IBA biological aspect of ancestor; IEA electronic annotation

Genes annotated directly (1):
- TAT (tyrosine aminotransferase): enables, IBA; IEA

GO term: L-tyrosine:2-oxoglutarate transaminase activity
Catalysis of the reaction: L-tyrosine + 2-oxoglutarate = 3-(4-hydroxyphenyl)pyruvate + L-glutamate.
Identifier: GO:0004838
Synonyms: L-tyrosine-2-oxoglutarate transaminase activity; L-tyrosine:2-oxoglutarate aminotransferase activity
Parent terms: is a aromatic-amino-acid:2-oxoglutarate transaminase activity
